# regulation of type I interferon production

Organism: Gallus gallus
Source: Gene Ontology annotations
Aspect: biological process
Evidence codes: IEA electronic annotation; ISS sequence or structural similarity

Any process that modulates the frequency, rate, or extent of interferon type I production. Type I interferons include the interferon-alpha, beta, delta, episilon, zeta, kappa, tau, and omega gene families.

Genes annotated directly (3):
- RNF26 (ring finger protein 26): involved in, IEA
- PBLD (phenazine biosynthesis like protein domain containing): involved in, IEA
- IRF8 (interferon regulatory factor 8): involved in, ISS; IEA

Further genes annotated to more specific terms (54):
- KLHL22 (kelch like family member 22)
- TRAIP (TRAF interacting protein)
- CTPS1 (CTP synthase 1)
- IRF7 (interferon regulatory factor 7)
- MPHOSPH8 (M-phase phosphoprotein 8)
- DHX36 (DEAH-box helicase 36)
- USP22 (ubiquitin specific peptidase 22)
- UFD1 (ubiquitin recognition factor in ER associated degradation 1)
- GPATCH3 (G-patch domain containing 3)
- POLR3F (RNA polymerase III subunit F)
- STAT1 (signal transducer and activator of transcription 1)
- IFIH1 (interferon induced with helicase C domain 1)
- TLR3 (toll like receptor 3)
- G3BP1 (G3BP stress granule assembly factor 1)
- TRAF3IP1 (ubiquitin specific peptidase 40)
- POLR3B (RNA polymerase III subunit B)
- HSPD1 (heat shock protein family D (Hsp60) member 1)
- RBX1 (ring-box 1)
- PPM1B (protein phosphatase, Mg2+/Mn2+ dependent 1B)
- DHX58 (DExH-box helicase 58)
- KPNA2 (karyopherin subunit alpha 2)
- TRIM65 (tripartite motif containing 65)
- CGAS (cyclic GMP-AMP synthase)
- CACTIN (cactin, spliceosome C complex subunit)
- GAPDH (glyceraldehyde-3-phosphate dehydrogenase)
- ARRDC4 (arrestin domain containing 4)
- BIRC8 (baculoviral IAP repeat containing 8)
- IRF2 (interferon regulatory factor 2)
- MORC4 (MORC family CW-type zinc finger 4)
- YY2 (YY2 transcription factor)
- PPHLN1 (periphilin 1)
- CUL3 (cullin 3)
- IRF5 (interferon regulatory factor 5)
- POLR3A (RNA polymerase III subunit A)
- IKBKE (inhibitor of nuclear factor kappa B kinase subunit epsilon)
- TBK1 (TANK binding kinase 1)
- DHX33 (DEAH (Asp-Glu-Ala-His) box polypeptide 33)
- TMEM173 (transmembrane protein 173)
- TOMM70 (translocase of outer mitochondrial membrane 70)
- IRF1 (interferon regulatory factor 1)
- REL (REL proto-oncogene, NF-kB subunit)
- PTPN22 (protein tyrosine phosphatase non-receptor type 22)
- PTPRS (protein tyrosine phosphatase, receptor type S)
- RIOK3 (RIO kinase 3)
- TRAF6 (TNF receptor associated factor 6)
- UAP1 (UDP-N-acetylglucosamine pyrophosphorylase 1)
- TLR4 (toll like receptor 4)
- SETD2 (SET domain containing 2)
- TANK (TRAF family member associated NFKB activator)
- MYD88 (MYD88 innate immune signal transduction adaptor)
- HMGB2 (high mobility group box 2)
- TRAF3IP3 (TRAF3 interacting protein 3)
- TRIM28 (tripartite motif containing 28)
- C6orf106 (C6orf106 homolog)

Identifier: GO:0032479
Synonyms: regulation of type I IFN production
Parent terms: is a regulation of cytokine production
Regulates: regulates type I interferon production
Child terms with annotated genes: negative regulation of type I interferon production (19); positive regulation of type I interferon production (37); regulation of interferon-alpha production (11); regulation of interferon-beta production (24)
